relapsing-remitting multiple sclerosis
Xenopus laevis, Alliance of Genome Resources disease annotations

A multiple sclerosis that is characterized by relapse (attacks of symptom flare-ups) followed by remission (periods of recovery). Symptoms may vary from mild to severe, and relapses and remissions may last for days or months. More than 80 percent of people who have MS begin with relapsing-remitting cycles.

Identifier: DOID:2378
Synonyms: Acute Relapsing Multiple Sclerosis; Relapsing-remitting MS; RRMS
Parent terms: is a multiple sclerosis
Evidence codes: IEA electronic annotation

Associated genes (28):
- fas.S (Fas cell surface death receptor S homeolog): implicated via orthology, IEA based on FAS (Hsa)
- mmp9.S (matrix metallopeptidase 9 gene 1 S homeolog): marker via orthology, IEA based on MMP9 (Hsa)
- mmp9.2.S (matrix metallopeptidase 9 gene 2 S homeolog): marker via orthology, IEA based on MMP9 (Hsa)
- nefl.S (neurofilament light chain S homeolog): marker via orthology, IEA based on NEFL (Hsa)
- cd36.L (CD36 molecule (CD36 blood group) L homeolog): marker via orthology, IEA based on CD36 (Hsa)
- klc1.L (kinesin light chain 1 L homeolog): implicated via orthology, IEA based on KLC1 (Hsa)
- havcr1.L (hepatitis A virus cellular receptor 1 L homeolog): marker via orthology, IEA based on HAVCR1 (Hsa)
- ctss.L (cathepsin S L homeolog): marker via orthology, IEA based on CTSS (Hsa)
- serpine1.L (serpin peptidase inhibitor, clade E (nexin, plasminogen activator inhibitor type 1), member 1 L homeolog): marker via orthology, IEA based on SERPINE1 (Hsa)
- mmp9.2.L (matrix metallopeptidase 9 gene 2 L homeolog): marker via orthology, IEA based on MMP9 (Hsa)
- apoa4.L (apolipoprotein A4 L homeolog): marker via orthology, IEA based on APOA4 (Hsa)
- nog.L (noggin L homeolog): marker via orthology, IEA based on NOG (Hsa)
- mmp19.L (matrix metallopeptidase 19 L homeolog): marker via orthology, IEA based on MMP19 (Hsa)
- chia.S (chitinase acidic S homeolog): marker via orthology, IEA based on CHIA (Hsa)
- adamts14.L (ADAM metallopeptidase with thrombospondin type 1 motif 14 L homeolog): implicated via orthology, IEA based on ADAMTS14 (Hsa)
- klc1.S (kinesin light chain 1 S homeolog): implicated via orthology, IEA based on KLC1 (Hsa)
- hspa8.L (heat shock protein family A (Hsp70) member 8 L homeolog): marker via orthology, IEA based on HSPA8 (Hsa)
- serpine1.S (serpin peptidase inhibitor, clade E (nexin, plasminogen activator inhibitor type 1), member 1 S homeolog): marker via orthology, IEA based on SERPINE1 (Hsa)
- apoa4.S (apolipoprotein A4 S homeolog): marker via orthology, IEA based on APOA4 (Hsa)
- nog.S (noggin S homeolog): marker via orthology, IEA based on NOG (Hsa)
- nefh.L (neurofilament heavy chain L homeolog): marker via orthology, IEA based on NEFH (Hsa)
- ctss.S (cathepsin S S homeolog): marker via orthology, IEA based on CTSS (Hsa)
- grn.L (granulin L homeolog): marker via orthology, IEA based on GRN (Hsa)
- cd36.S (CD36 molecule (CD36 blood group) S homeolog): marker via orthology, IEA based on CD36 (Hsa)
- nefl.L (neurofilament light chain L homeolog): marker via orthology, IEA based on NEFL (Hsa)
- nefh.S (neurofilament heavy chain S homeolog): marker via orthology, IEA based on NEFH (Hsa)
- adamts14.S (ADAM metallopeptidase with thrombospondin type 1 motif 14 S homeolog): implicated via orthology, IEA based on ADAMTS14 (Hsa)
- chit1.S (chitinase 1 (chitotriosidase) S homeolog): marker via orthology, IEA based on CHIT1 (Hsa)
